Organism: Homo sapiens
Source: miEAA, GO Annotations indirect mature

microRNAs (7):
- hsa-miR-3198
- hsa-miR-4464
- hsa-miR-670-3p
- hsa-miR-4309
- hsa-miR-4653-3p
- hsa-miR-4748
- hsa-miR-1238-3p

microRNA set: positive regulation of antigen receptor-mediated signaling pathway (GO:0050857)
